Gene set: Vasculature-nk Cell
Species: Homo sapiens
Database: Enrichr library Tabula Sapiens
Set type: marker genes of a cell type
Resource: https://tabula-sapiens-portal.ds.czbiohub.org/

Genes (99):
RPL5, RPL29, CCL3, RPL14, B2M, RPS3, JUND, RPL12, RPS24, RPS29, RPL26, RPS2, RPS7, RPL8, RPS21, ZFP36L2, MT-ND3, FTL, RPL39, EIF1, RPL30, TMSB10, RPL32, RPL23A, HLA-B,
ZFP36, RPL13A, RPS6, RPS27, NFKBIA, RPL6, RPL37, RPL10A, MT-ND1, DUSP2, RPL37A, HSP90AA1, MT-ND2, RPS15A, MT-CYB, CCL5, BTG1, FOS, MT-ATP6, TMSB4X, RPL35, NKG7, MT-CO2, RPL34, RPS8,
RPL11, RPL7A, PTMA, RPS13, RPS23, RPL41, RPL36, GNLY, MT-CO1, RPS25, TSC22D3, RPL3, CXCR4, H3-3B, RPS15, RPS9, RPS26, XCL2, RPS18, RPS27A, MT-ND4, MT-CO3, TPT1, EEF1A1, RPL35A,
NACA, TXNIP, RACK1, RPS14, HLA-A, RPS4X, RPL18A, DDX5, RPLP1, RPL15, RPS3A, AREG, CCL4, SRGN, FTH1, RPL19, RPL21, RPL28, RPL18, RPLP2, RPS28, RPS19, FAU, RPL9
